GOBP_MEIOTIC_CELL_CYCLE
Mus musculus, MSigDB 2026.2.Mm, GO biological process

meiotic cell cycle

Exact source: GO:0051321

Members (325):
1700028K03Rik, 4930447C04Rik, Actr2, Actr3, Ago4, Ankle1, Ankrd31, Arhgap33os, Asb7, Aspm, Asz1, Atm, Atrx, Aurka, Bag6, BC005624, Bend2, Birc5, Boll, Brca2, Brdt, Brip1, Brme1, Btbd18, Calr,
Camk2b, Catsperz, Ccnb1, Ccnb1ip1, Ccnb2, Ccne1, Ccne2, Cdc14b, Cdc20, Cdc25a, Cdc25b, Cdc25c, Cdca2, Cdh1, Cenpe, Cenps, Cenpv, Cenpx, Cep63, Chfr, Chtf18, Cks2, Cntd1, Cpeb1, Cyp26b1,
Dazl, Dcaf13, Ddb1, Ddx4, Dicer1, Dmc1, Dmrt1, Dmrtc2, Dnmt3l, Dusp1, Edn1, Ednra, Ehmt2, Eif4g3, Eme1, Eme2, Ercc4, Ereg, Espl1, Fanca, Fancd2, Fancm, Fbxo43, Fbxo47, Fbxo5,
Fignl1, Firrm, Fkbp6, Fmn2, Foxj2, Foxj3, Fzr1, Gja1, Gm14525, Gm1993, Gm2012, Gm2030, Gm20820, Gm20824, Gm20890, Gm20911, Gm21095, Gm21117, Gm21294, Gm21858, Gm21996, Gm28102, Gm28510, Gm28919, Gm28961,
Gm29276, Gm29554, Gm29866, Gm4297, Gm5934, Gm6121, Golga2, Gpr3, Grb14, Gsk3b, Haspin, Hfm1, Hormad1, Hormad2, Hsf1, Hsf2bp, Hsf5, Hspa2, Hus1, Hus1b, Igf1r, Iho1, Incenp, Ing2, Insr,
Kash5, Katnal2, Kctd19, Kif18a, Knl1, Lfng, Lif, Lsm14b, M1ap, Mael, Majin, Mapk15, Marf1, Mastl, Mcm2, Mcm3, Mcm4, Mcm5, Mcm6, Mcm7, Mcmdc2, Mei1, Mei4, Meikin, Meiob,
Meioc, Meiosin, Mettl3, Mis12, Mki67, Mlh1, Mlh3, Mnd1, Morc2b, Mos, Mov10l1, Mre11a, Msh4, Msh5, Msx1, Msx2, Mus81, Mybl1, Myh9, Nanos2, Ncapd2, Ncapd3, Ncaph, Ncaph2, Ndc1,
Ndc80, Npm2, Nppc, Npr2, Nr2c2, Nsun2, Nuf2, Numa1, Ooep, Orc4, Osm, Ovol1, Pde3a, Pdik1l, Piwil2, Pkmyt1, Plcb1, Pld6, Plk1, Pms2, Pnma5, Ppp2r1a, Prdm9, Prkaca, Prkacb,
Psma8, Psmc3ip, Psmd13, Pten, Pttg1, Rab24, Rad1, Rad21l, Rad50, Rad51, Rad51ap1, Rad51c, Rad51d, Rad54b, Rad54l, Rbm46, Rec114, Rec8, Redic1, Rmi1, Rnf212, Rnf212b, Rpa1, Rpl10l, Rps6ka2,
Rspo1, Septin1, Sgo1, Sgo2a, Sgo2b, Shcbp1l, Shoc1, Siah1a, Sirt2, Sirt7, Ska1, Ska2, Ska3, Skp1, Slc25a31, Slc2a8, Slx, Slx4, Smc1a, Smc1b, Smc2, Smc3, Smc4, Spata22, Spdya,
Spidr, Spin1, Spire1, Spire2, Spo11, Stag3, Stk35, Stra8, Sun1, Suv39h2, Swsap1, Syce1, Syce1l, Syce2, Syce3, Sycp1, Sycp2, Sycp3, Syde1, Tdrd12, Tdrd9, Tdrkh, Terb1, Terb2, Terf1,
Tesmin, Tex11, Tex12, Tex14, Tex15, Tex19.1, Tex19.2, Top2a, Top2b, Top6bl, Topbp1, Trim75, Trip13, Ttk, Tubg1, Tubg2, Tubgcp2, Tubgcp3, Tubgcp4, Tubgcp5, Tubgcp6, Ubb, Ube2b, Ubr2, Uchl3,
Usp17le, Wapl, Washc1, Washc5, Wee2, Wnt4, Wnt5a, Xlr, Xlr3a, Xlr3b, Xlr3c, Xlr4a, Xlr4b, Xlr5a, Xlr5b, Xlr5c, Xrn1, Ythdc2, Ythdf2, Zcwpw1, Zfp541, Zfy2, Zscan21, Zswim7, Zwint
